attachment of mitotic spindle microtubules to kinetochore
Canis lupus familiaris, Gene Ontology annotations

The cellular process in which spindle microtubules become physically associated with the proteins making up the kinetochore complex in mitosis.

Identifier: GO:0051315
Synonyms: attachment of spindle microtubules to kinetochore involved in mitosis; attachment of spindle microtubules to kinetochore involved in mitotic sister chromatid segregation; attachment of spindle microtubules to mitotic chromosome
Parent terms: is a attachment of spindle microtubules to kinetochore; is a mitotic cell cycle process; part of mitotic metaphase chromosome alignment
Child terms with annotated genes: lateral attachment of mitotic spindle microtubules to kinetochore (1)
Aspect: biological process
Evidence codes: IBA biological aspect of ancestor; IEA electronic annotation

Genes annotated directly (8):
- MAD1L1 (mitotic arrest deficient 1 like 1): involved in, IBA; IEA
- NDC80 (NDC80 kinetochore complex component): involved in, IEA; IBA
- CENPE (centromere protein E): involved in, IEA
- KIF2C (kinesin family member 2C): involved in, IEA
- NUF2 (NUF2 component of NDC80 kinetochore complex): involved in, IBA; IEA
- CENPC (centromere protein C): involved in, IBA; IEA
- CHAMP1 (chromosome alignment maintaining phosphoprotein 1): involved in, IEA; IBA
- SKA3 (spindle and kinetochore associated complex subunit 3): involved in, IEA
